UQCRC1 (Homo sapiens): relations recorded in curated interaction databases

UQCRC1 interacts with ABCB7 (BioGRID) [PMID 22939629]; ACTB (BioGRID) [PMID 31536960]; AGPS (BioGRID) [PMID 31536960]; AGR2 (BioGRID) [PMID 30575818]; AIFM1 (IntAct/BioGRID) [PMID 29568061]; AIMP2 (BioGRID) [PMID 35546148]; ANKRD34C (BioGRID) [PMID 31536960]; APOE (BioGRID) [PMID 31536960]; APP (BioGRID) [PMID 31536960]; ARHGDIB (IntAct) [PMID 32814053]; ARMCX3 (BioGRID) [PMID 31536960]; ASPH (BioGRID) [PMID 31536960]; ASS1 (BioGRID) [PMID 35271311]; ATAD3B (IntAct) [PMID 22453275]; ATF2 (IntAct/BioGRID) [PMID 22304920]; ATP1A1 (BioGRID) [PMID 35681168]; ATP2A2 (BioGRID) [PMID 31536960]; ATP5F1A (BioGRID) [PMID 31536960]; ATP5F1B (BioGRID) [PMID 22939629, 31536960]; ATP5F1C (BioGRID) [PMID 22939629, 31536960]; ATP6V1A (BioGRID) [PMID 31536960]; ATP6V1B2 (BioGRID) [PMID 31536960]; ATP6V1E1 (BioGRID) [PMID 31536960]; BCKDHA (BioGRID) [PMID 31536960]; BCKDHB (BioGRID) [PMID 31536960].
UQCRC1 interacts with BDKRB1 (IntAct/BioGRID) [PMID 28298427]; BECN1 (IntAct) [PMID 32814053]; BIRC3 (BioGRID) [PMID 30948266]; BORCS6 (BioGRID) [PMID 33961781]; BRD4 (BioGRID) [PMID 31239290]; BTRC (BioGRID) [PMID 37689310]; C19orf25 (IntAct) [PMID 32814053]; C2orf15 (IntAct) [PMID 32814053]; C9orf78 (BioGRID) [PMID 35241646]; CALCOCO2 (BioGRID) [PMID 33545068]; CANX (BioGRID) [PMID 31536960]; CAVIN1 (BioGRID) [PMID 31536960]; CCNF (BioGRID) [PMID 36114006]; CCNJL (IntAct) [PMID 32814053]; CFTR (IntAct/BioGRID) [PMID 26618866, 36012204]; CIT (BioGRID) [PMID 31586073]; COA3 (BioGRID) [PMID 31536960]; COMMD10 (IntAct) [PMID 32814053]; COMT (BioGRID) [PMID 31536960]; COQ8A (IntAct/BioGRID) [PMID 32707033]; CORO1C (BioGRID) [PMID 31536960]; COX4I1 (IntAct/BioGRID) [PMID 29568061, 31536960, 33961781]; COX6A1 (BioGRID) [PMID 33961781]; COX7A2L (BioGRID) [PMID 31536960]; COX7C (BioGRID) [PMID 31536960].
UQCRC1 interacts with CPT1A (BioGRID) [PMID 31536960]; CTNNB1 (BioGRID) [PMID 31536960]; CYB5R1 (BioGRID) [PMID 31536960]; CYB5R3 (BioGRID) [PMID 31536960]; CYC1 (BioGRID/HPRD) [PMID 15544925, 31536960]; CYCS (BioGRID/HPRD) [PMID 6251869]; DCTN1 (IntAct/BioGRID) [PMID 26638075]; DEPTOR (BioGRID) [PMID 35216969]; DLD (BioGRID) [PMID 22939629]; DNAJA1 (IntAct/BioGRID) [PMID 17353931]; DNAJC11 (BioGRID) [PMID 31536960]; DSCAM (IntAct) [PMID 35914814]; EEF1G (IntAct) [PMID 32814053]; EEF2 (BioGRID) [PMID 31536960]; EFL1 (BioGRID) [PMID 35831314]; EGLN3 (BioGRID) [PMID 26972000]; EIF2B4 (IntAct) [PMID 32814053]; EMC1 (BioGRID) [PMID 27342126]; EMC2 (BioGRID) [PMID 27342126, 31536960]; EMC4 (BioGRID) [PMID 31536960]; EMC8 (BioGRID) [PMID 31536960]; ERCC6 (BioGRID) [PMID 31722399]; ESR1 (IntAct/BioGRID) [PMID 31527615]; ESR2 (BioGRID) [PMID 29509190]; FANCD2 (BioGRID) [PMID 31180492].
UQCRC1 interacts with FKBP8 (BioGRID) [PMID 22939629]; FLNC (BioGRID) [PMID 35831314]; FOXH1 (IntAct/BioGRID) [PMID 25609649]; FOXI2 (IntAct/BioGRID) [PMID 25609649]; GABPB1 (IntAct) [PMID 32814053]; GLS (BioGRID) [PMID 31536960]; GOLT1B (IntAct/BioGRID) [PMID 26496610]; GPBP1L1 (IntAct) [PMID 32814053]; HADHA (BioGRID) [PMID 31536960]; HADHB (BioGRID) [PMID 31536960]; HK1 (BioGRID) [PMID 31536960]; HMOX2 (BioGRID) [PMID 31536960]; HNRNPD (BioGRID) [PMID 15231747]; HNRNPL (BioGRID) [PMID 28611215]; HSP90AA5P (BioGRID) [PMID 22939629]; HSP90B1 (BioGRID) [PMID 31536960]; HSPA1L (BioGRID) [PMID 22939629]; HTT (IntAct) [PMID 17500595]; ILF3 (BioGRID) [PMID 22939629]; IMMT (BioGRID) [PMID 31536960]; KCTD17 (IntAct) [PMID 32814053]; KLF16 (IntAct/BioGRID) [PMID 35140242]; KRAS (IntAct/BioGRID) [PMID 25640309]; L3MBTL3 (IntAct) [PMID 32814053]; LACTB (BioGRID) [PMID 31536960].
UQCRC1 interacts with LAMTOR2 (BioGRID) [PMID 31536960]; LGALS9 (BioGRID) [PMID 31995728]; LMAN1 (BioGRID) [PMID 26344197]; LOXL2 (BioGRID) [PMID 31409639]; LRPPRC (BioGRID) [PMID 31536960]; LRRC59 (BioGRID) [PMID 31536960]; LRRK2 (IntAct) [PMID 31046837]; MAP1LC3B (BioGRID) [PMID 33545068]; MAPT (IntAct) [PMID 35063084]; MCM2 (BioGRID) [PMID 25963833]; MGST3 (BioGRID) [PMID 31536960]; MICOS10 (BioGRID) [PMID 31536960]; MIER1 (IntAct) [PMID 32814053]; MMGT1 (IntAct/BioGRID) [PMID 26496610, 27342126]; MOV10 (BioGRID) [PMID 22658674]; MRPL58 (IntAct/BioGRID) [PMID 20186120]; MT-CO2 (BioGRID) [PMID 31536960]; MTCH2 (BioGRID) [PMID 31536960]; MTX1 (BioGRID) [PMID 31536960]; MYC (BioGRID) [PMID 29467282, 36424410]; MYL12A (BioGRID) [PMID 31536960]; NBR1 (BioGRID) [PMID 33545068]; NCAPD3 (IntAct) [PMID 29028794]; NCBP1 (IntAct) [PMID 32960270]; NDUFA12 (IntAct/BioGRID) [PMID 24344204].
UQCRC1 interacts with NDUFA5 (BioGRID) [PMID 31536960]; NDUFA6 (BioGRID) [PMID 31536960]; NDUFA8 (BioGRID) [PMID 31536960]; NDUFA9 (BioGRID) [PMID 31536960]; NDUFB8 (BioGRID) [PMID 31536960]; NDUFB9 (BioGRID) [PMID 31536960]; NDUFS1 (BioGRID) [PMID 31536960]; NDUFS2 (BioGRID) [PMID 31536960]; NDUFS3 (BioGRID) [PMID 31536960]; NDUFS5 (IntAct/BioGRID) [PMID 24344204, 31536960]; NDUFS6 (BioGRID) [PMID 31536960]; NDUFS7 (BioGRID) [PMID 31536960]; NDUFS8 (BioGRID) [PMID 31536960]; NDUFV1 (BioGRID) [PMID 31536960]; NDUFV2 (BioGRID) [PMID 22939629, 31536960]; NIPSNAP1 (BioGRID) [PMID 31536960]; NLGN3 (IntAct/BioGRID) [PMID 25464930]; NNT (BioGRID) [PMID 31536960]; NPHP1 (IntAct/BioGRID) [PMID 26638075, 32814053]; NTRK1 (BioGRID) [PMID 25921289]; NXF1 (BioGRID) [PMID 22658674]; OGDH (BioGRID) [PMID 31536960]; OGT (BioGRID) [PMID 32994395]; OTUB1 (IntAct) [PMID 26752685]; P4HA1 (BioGRID) [PMID 31536960].
UQCRC1 interacts with P4HB (BioGRID) [PMID 31536960]; PCCB (BioGRID) [PMID 31536960]; PCNA (IntAct) [PMID 26030842]; PDHA1 (IntAct/BioGRID) [PMID 29128334, 31536960]; PDHB (BioGRID) [PMID 31536960]; PDPK1 (IntAct/BioGRID) [PMID 31980649]; PFDN2 (IntAct) [PMID 32814053]; PHB1 (BioGRID) [PMID 31536960]; PHB2 (BioGRID) [PMID 22939629, 31536960]; PHGDH (BioGRID) [PMID 35271311]; PIAS1 (BioGRID) [PMID 34537242]; PITPNA (IntAct) [PMID 32814053]; PLEC (BioGRID) [PMID 22939629]; PLEKHA4 (BioGRID) [PMID 31091453]; PMPCA (BioGRID) [PMID 26344197]; PMPCB (BioGRID) [PMID 32877691]; POC5 (IntAct/BioGRID) [PMID 26638075]; PON2 (BioGRID) [PMID 31536960]; POR (BioGRID) [PMID 31536960]; PRKCZ (IntAct/BioGRID) [PMID 32707033]; PRKN (BioGRID) [PMID 35256949, 35373701, 35509820]; PRMT5 (IntAct) [PMID 32814053]; PRNP (IntAct/BioGRID) [PMID 29791485]; PSMB10 (BioGRID) [PMID 35271311]; PTGES2 (BioGRID) [PMID 31536960, 33961781].
UQCRC1 interacts with RAB5IF (BioGRID) [PMID 31536960]; RAB7A (BioGRID) [PMID 35373701]; RAC2 (BioGRID) [PMID 31871319]; RBM39 (BioGRID) [PMID 28302793]; RFFL (BioGRID) [PMID 35373701]; RIGI (BioGRID) [PMID 32513696]; RTN4 (BIND/BioGRID/HPRD) [PMID 12067236]; RUVBL2 (IntAct/BioGRID) [PMID 17353931]; SCCPDH (BioGRID) [PMID 31536960]; SCO1 (IntAct/BioGRID) [PMID 29568061]; SDHA (IntAct/BioGRID) [PMID 29128334]; SFXN1 (BioGRID) [PMID 31536960]; SIRT7 (BioGRID) [PMID 22586326]; SLC25A13 (BioGRID) [PMID 31536960]; SLC25A28 (IntAct/BioGRID) [PMID 30833792]; SLC25A4 (BioGRID) [PMID 22939629]; SLC25A6 (BioGRID) [PMID 22939629]; SMARCA2 (IntAct) [PMID 17353931]; SMU1 (BioGRID) [PMID 37689310]; SNRPF (IntAct/BioGRID) [PMID 17353931]; SOAT1 (IntAct/BioGRID) [PMID 27173435, 29128334]; SOX14 (IntAct) [PMID 32814053]; SPINDOC (IntAct) [PMID 32814053]; SQOR (BioGRID) [PMID 31536960]; SRPRB (IntAct/BioGRID) [PMID 17353931].
UQCRC1 interacts with SSBP1 (IntAct) [PMID 22453275]; STAT1 (IntAct) [PMID 26966684]; STAU1 (BioGRID) [PMID 30948266]; STOM (IntAct/BioGRID) [PMID 27173435]; SULT1B1 (IntAct) [PMID 32814053]; SURF1 (BioGRID) [PMID 22939629]; TARDBP (BioGRID) [PMID 29715546]; TBX6 (IntAct) [PMID 32814053]; TFAM (IntAct) [PMID 22453275]; THAP3 (IntAct) [PMID 32814053]; TMEM41B (BioGRID) [PMID 30352685]; TNIP1 (BioGRID) [PMID 36898370]; TOMM22 (BioGRID) [PMID 31536960]; TOMM5 (BioGRID) [PMID 31536960]; TOMM6 (BioGRID) [PMID 31536960]; TPP1 (BioGRID) [PMID 31536960]; TRIM28 (BioGRID) [PMID 29955894]; TRIM63 (IntAct/BioGRID) [PMID 15967462, 18157088]; TRIM67 (BioGRID) [PMID 36215168]; UBC (BioGRID) [PMID 16196087]; UBL4A (BioGRID) [PMID 23246001]; ULBP3 (IntAct) [PMID 32814053]; UQCR10 (IntAct/BioGRID) [PMID 19688755, 33961781]; UQCRB (IntAct/BioGRID) [PMID 19688755, 26186194, 28514442, 33961781]; UQCRC2 (IntAct/BioGRID/HPRD) [PMID 11073949, 15544925, 17353931, 19688755, 31536960, 33961781].
UQCRC1 interacts with UQCRFS1 (IntAct) [PMID 19688755]; UQCRH (IntAct/BioGRID/HPRD) [PMID 15544925, 28514442, 31536960, 33961781]; UQCRQ (IntAct/BioGRID/HPRD) [PMID 15544925, 19688755, 28514442, 31536960, 33961781]; USP11 (BioGRID) [PMID 36490346]; VAPA (IntAct/BioGRID) [PMID 26496610]; VCP (BioGRID) [PMID 31536960, 35562734]; VDAC1 (IntAct/BioGRID) [PMID 29128334]; VDAC2 (BioGRID) [PMID 31536960]; VDAC3 (BioGRID) [PMID 31536960]; VIRMA (BioGRID) [PMID 29507755]; WDR53 (BioGRID) [PMID 37689310]; WDR88 (IntAct) [PMID 32814053]; WIPI1 (BioGRID) [PMID 33499712]; ZBTB2 (BioGRID) [PMID 33301849]; ZFYVE1 (BioGRID) [PMID 33499712]; ZNF232 (IntAct) [PMID 32814053]; ZNF488 (IntAct) [PMID 32814053]; ZNF513 (IntAct) [PMID 32814053]; ZNF581 (IntAct) [PMID 32814053]; ZNF782 (BioGRID) [PMID 31536960]; ZNG1A (IntAct) [PMID 32814053]; ZRANB1 (BioGRID) [PMID 35944360].
UQCRC1 is affected by Fe2S2 iron-sulfur cluster (IntAct) [PMID 10066163, 14681455, 16937356, 28844695].
UQCRC1 is in a complex with CYC1 (IntAct) [PMID 10066163, 14681455, 16937356, 28844695]; MT-CYB (IntAct) [PMID 10066163, 14681455, 16937356, 28844695]; UQCR10 (IntAct) [PMID 10066163, 14681455, 16937356, 28844695]; UQCR11 (IntAct) [PMID 10066163, 14681455, 16937356, 28844695]; UQCRB (IntAct) [PMID 10066163, 14681455, 16937356, 28844695]; UQCRC2 (IntAct) [PMID 10066163, 14681455, 16937356, 28844695]; UQCRH (IntAct) [PMID 10066163, 14681455, 16937356, 28844695]; UQCRQ (IntAct) [PMID 10066163, 14681455, 16937356, 28844695].